# Dmel\CG2116 (uncharacterized protein)

Organism: Drosophila melanogaster
Source: TFLink, small- and large-scale evidence

Targets (98):
- fl(2)d (female lethal d)
- CG3505 (uncharacterized protein)
- LeuRS-m (Leucyl-tRNA synthetase, mitochondrial)
- Nop60B (Nucleolar protein at 60B)
- dup (double parked)
- qtc (quick-to-court)
- Polr2F (RNA polymerase II, I and III subunit F)
- SRPK-RB
- ey (eyeless)
- MESR4-RB
- CG44286 (uncharacterized protein)
- a6 (a6)
- Cbl (Cbl proto-oncogene)
- IntS6 (Integrator 6)
- SRPK-RC
- ari-1 (ariadne 1)
- myo (myoglianin)
- eIF3a (eukaryotic translation initiation factor 3 subunit a)
- sti (sticky)
- ERR (estrogen-related receptor)
- Ttc19 (Tetratricopeptide repeat domain 19)
- SRPK (SR Protein Kinase)
- MEP-1 (MEP-1)
- cnn (centrosomin)
- CG7168 (uncharacterized protein)
- plexA-RB
- angel (angel)
- Lsm12a (LSM12 homolog a)
- CG17019 (uncharacterized protein)
- Klp67A (Kinesin-like protein at 67A)
- eIF3f1 (eukaryotic translation initiation factor 3 subunit f1)
- r2d2 (r2d2)
- RpL22 (Ribosomal protein L22)
- MESR4 (Misexpression suppressor of ras 4)
- Ercc1 (Ercc1)
- ca (claret)
- CG5861 (uncharacterized protein)
- Sap30 (SIN3-associated polypeptide 30)
- mRpS17 (mitochondrial ribosomal protein S17)
- CG12236 (uncharacterized protein)
- RpLP2 (Ribosomal protein LP2)
- zf30C (zinc finger protein 30C)
- Mdh2 (Malate dehydrogenase 2)
- Fmr1 (Fragile X messenger ribonucleoprotein 1)
- PlexA (Plexin A)
- CG4452 (uncharacterized protein)
- pico (pico)
- mthl14 (methuselah-like 14)
- Acn (Acinus)
- E(bx) (Enhancer of bithorax)
- jog-RB
- Golgin97 (Golgin 97)
- Atg18a (Autophagy-related 18a)
- RpL18A (Ribosomal protein L18A)
- Nelf-E (Negative elongation factor E)
- Chrac-16 (Chromatin accessibility complex 16kD protein)
- RpL14 (Ribosomal protein L14)
- CG15561 (uncharacterized protein)
- CG8788 (uncharacterized protein)
- ncd (non-claret disjunctional)
- RpL41 (Ribosomal protein L41)
- Son (Son RNA binding protein)
- SRPK-RA
- EloC (Elongin C)
- Rcc1 (Regulator of chromosome condensation 1)
- Atf-2 (Activating transcription factor-2)
- CG9609 (uncharacterized protein)
- alc (alicorn)
- prod (proliferation disrupter)
- CG1074 (uncharacterized protein)
- CG8814 (uncharacterized protein)
- RpL37-1 (Ribosomal protein L37-1)
- SMC2 (Structural maintenance of chromosomes 2)
- CG43229 (uncharacterized protein)
- UQCR-14 (Ubiquinol-cytochrome c reductase 14 kDa subunit)
- Pgk (Phosphoglycerate kinase)
- tral (trailer hitch)
- Herp (Homocysteine-induced endoplasmic reticulum protein)
- CG34250 (uncharacterized protein)
- Syx5 (Syntaxin 5)
- Cp190 (Centrosomal protein 190kD)
- NaCP60E (Na channel protein 60E)
- Kap-alpha3 (karyopherin alpha3)
- CG12391 (uncharacterized protein)
- Rpn11 (Regulatory particle non-ATPase 11)
- CG4338 (uncharacterized protein)
- bchs (blue cheese)
- RpS12 (Ribosomal protein S12)
- CG13339-RA
- Rho1 (Rho1)
- CG13339 (uncharacterized protein)
- Asator (asator)
- CG42245-RA
- gro (groucho)
- Dhc64C (Dynein heavy chain 64C)
- Nup205 (Nucleoporin 205kD)
- RpS4 (Ribosomal protein S4)
- Ifrd1 (Interferon-related developmental regulator 1)
